# PMC5364060-NIHMS808256-supplement-supp table1.xlsx-ES Pathway Up - Genes-Glycolysis

Organism: Homo sapiens
Source: Enrichr library Rummagene signatures
Set type: gene sets mined from supplementary tables of open-access papers
Resource: https://rummagene.com/

Labelled up (88):
ABCB6, ADORA2B, AKR1A1, ALDOA, ARTN, B3GNT3, B4GALT1, B4GALT2, B4GALT7, CACNA1H, CASP6, CHPF, CHST12, CLDN3, CLN6, CXCR4, DEPDC1, DPYSL4, DSC2, ELF3, ENO1, ENO2, EXT2, FKBP4, FUT8,
G6PD, GALE, GALK1, GFPT1, GFUS, GMPPA, GOT2, GPC3, GUSB, HAX1, HDLBP, HOMER1, HS6ST2, HSPA5, IDH1, IER3, IGFBP3, IL13RA1, IRS2, KIF20A, KIF2A, LHX9, MDH2, ME1, MERTK,
MIF, MPI, NANP, NASP, NDUFV3, NSDHL, P4HA2, PDK3, PFKFB1, PFKP, PGAM2, PGM2, PKM, PLOD1, POLR3K, PPFIA4, PPIA, PPP2CB, PRPS1, PSMC4, PYGB, PYGL, RBCK1, RRAGD, SDC1,
SDC2, SDHC, SLC16A3, SLC25A10, SLC37A4, SOD1, SOX9, SPAG4, TALDO1, TGFA, TPBG, TPI1, VLDLR

Study: PMC5364060
